Organism: Homo sapiens
Source: Harmonizome dataset KEGG Pathways
Set type: pathway
Association: protein-pathway associations from curated pathways
Measurement: association by literature curation

Genes (15):
WWP2 INS MAGI2 MAGI1 ITCH INSR ATN1 CASP3 WWP1 BAIAP2 CASP7 CASP1 GAPDH CASP8 RERE

Gene set: dentatorubropallidoluysian atrophy
